GO term: semicircular canal morphogenesis
Species: Mus musculus
Database: Gene Ontology annotations
Description: The process in which the anatomical structures of the semicircular canals are generated and organized.
Identifier: GO:0048752
Synonyms: embryonic semicircular canal morphogenesis
Parent terms: is a tube morphogenesis; is a embryonic morphogenesis; part of inner ear morphogenesis; part of semicircular canal development
Child terms with annotated genes: semicircular canal formation (2)
Aspect: biological process
Evidence codes: IBA biological aspect of ancestor; IGI genetic interaction; IMP mutant phenotype

Genes annotated directly (9):
- Chd7 (chromodomain helicase DNA binding protein 7): acts upstream of or within, IGI with Tbx1 PMID:19855134
- Eya1 (EYA transcriptional coactivator and phosphatase 1): acts upstream of or within, IMP PMID:10072433
- Fgf10 (fibroblast growth factor 10): acts upstream of or within, IGI with Fgf3 PMID:17601531
- Fgf3 (fibroblast growth factor 3): acts upstream of or within, IGI with Fgf10 PMID:17601531
- Nr4a3 (nuclear receptor subfamily 4, group A, member 3): acts upstream of or within, IMP PMID:11784868
- Sparc (secreted acidic cysteine rich glycoprotein): involved in, IBA
- Tbx1 (T-box 1): acts upstream of or within, IGI with Chd7 PMID:19855134
- Tbx3 (T-box 3): involved in, IMP PMID:33795231
- Zeb1 (zinc finger E-box binding homeobox 1): acts upstream of or within, IMP PMID:21980308

Further genes annotated to more specific terms (1):
- Hoxa1 (homeobox A1)
